Organism: Escherichia coli K-12
Source: Gene Ontology annotations
Aspect: biological process
Evidence codes: IBA biological aspect of ancestor

Genes annotated directly (1):
- zur (DNA-binding transcriptional repressor Zur): involved in, IBA

Further genes annotated to more specific terms (2):
fur, ybiI

GO term: regulation of secondary metabolite biosynthetic process
Any process that modulates the frequency, rate or extent of secondary metabolite biosynthetic process.
Identifier: GO:1900376
Synonyms: regulation of secondary metabolite biosynthesis
Parent terms: is a regulation of biosynthetic process; is a regulation of secondary metabolic process
Regulates: regulates secondary metabolite biosynthetic process
Child terms with annotated genes: negative regulation of secondary metabolite biosynthetic process (1); positive regulation of secondary metabolite biosynthetic process (1); regulation of siderophore biosynthetic process (1)
